PPIC
Homo sapiens, miEAA, NPInter mature

microRNAs (6):
hsa-miR-199a-5p hsa-miR-199b-5p hsa-miR-5195-3p hsa-miR-1306-3p hsa-miR-140-3p hsa-miR-145-3p
